# M6PR

Organism: Homo sapiens
Source: Harmonizome dataset Pathway Commons Protein-Protein Interactions
Set type: interacting protein
Association: protein-protein associations from low-throughput or high-throughput protein-protein interaction data
Measurement: association by data aggregation

mannose-6-phosphate receptor (cation dependent). This gene encodes a member of the P-type lectin family. P-type lectins play a critical role in lysosome function through the specific transport of mannose-6-phosphate-containing acid hydrolases from the Golgi complex to lysosomes. The encoded protein functions as a homodimer and requires divalent cations for ligand binding. Alternatively spliced transcript variants encoding multiple isoforms have been observed for this gene. A pseudogene of this gene is located on the long arm of chromosome X. [provided by RefSeq, May 2011] (NCBI Entrez Gene Database, 4074)

Genes (702):
RBBP4, ATG7, TNPO2, ATP5PF, LAMC1, ATP1A3, LAMP2, RPS3A, ATP1A4, MSH2, PABPC4, RPN1, RPLP1, HADHB, ALYREF, CD109, HACD3, CHI3L1, SEC63, LARS1, AP3B1, ZWILCH, UBA7, RPSA, ATP5PB,
RPL13, RPL15, EIF3B, MCM6, LAMA5, HADHA, STAT2, KIF13A, ADGRE5, PFKL, EMC1, KRTCAP2, EIF3D, ATP6V1A, HSPA9, EIF4A2, PPT1, SEC23B, RPL21, SSR1, PLIN3, P3H1, FAR1, TRIP13, RUVBL2,
MYO1E, VAMP3, TUBB4A, SEC61B, CEPT1, SMC4, BZW1, ATP2B1, ERO1A, TMX3, RPL5, FAF2, ACTN3, CLPX, A2M, ITGA3, GNB3, AP1B1, CALM1, CLPTM1, TNPO3, AIMP1, HSP90AA4P, POLDIP2, SPTLC1,
ERLIN1, SYNCRIP, P4HA1, ATP6V1H, AHCY, LCP1, PHB1, NDUFA8, RANBP9, RANBP1, GART, RAB1B, SMARCB1, C1QBP, ATP2A3, IGF2R, CCDC85C, VPS35, RPL37A, CLGN, CDC37, PLOD3, PPP2R2A, PRMT1, AP1M1,
RPL23, EIF3H, KLC1, PRKACB, XRCC5, RANBP2, DSG1, HSP90AA2P, NPC1, SLC25A10, ARHGEF2, SF3A1, NOMO3, ATAD3C, ATXN2L, DPM1, CNOT11, COX6C, TMED2, PRMT5, CLU, TAGLN2, EEF2, TM9SF2, PGRMC2,
RPL7, FANCI, CD44, DPP7, SLC25A5, ELOC, IDH2, ACTN4, HARS1, TUFM, ACOT8, SACM1L, ALDH18A1, OGDH, KIF5A, RAB5C, GGA1, PFKP, ATP5F1C, HSP90AB4P, GLMP, RNH1, IRS4, IARS1, ATP5PD,
TUBB, CAPZA1, FKBP10, ITGB2, SCFD2, SART3, PPP1CC, SV2A, GNAI3, AIFM1, CANX, RPL23A, STXBP2, DNM1L, HNRNPK, CSTF3, ECPAS, LGALS3BP, TUBB4B, BUB3, HSP90AB2P, SLC25A3, GBA1, VCP, PABPC3,
EPHX1, ITGB1, PDHB, PLOD2, HEXA, FAM186B, MMS19, CAPN2, COL5A1, DHX15, USP15, CD36, PTRH2, KCTD12, CCT3, SLC25A6, HSPA6, CCT5, ALG1, EIF4G3, KPNB1, HM13, SDHA, HNRNPDL, DHX9,
ATXN10, CCT8, COX4I1, NIBAN1, PPP2R1A, EIF4G1, ARHGAP4, NDUFS4, UFL1, SFXN1, VPS37C, SRSF2, EIF4A1, MARS1, TECR, RPLP2, PRKACA, PSMC3, NDUFA5, TPBG, RPL18, VAPA, RARS1, XRCC4, RCN2,
OSBPL8, SCARB2, COPB2, SCAMP3, RPS14, CUL4A, MAX, RPL36, RPL29, ZNG1F, ATP1A2, KTN1, FKBP9, QARS, RRM1, VDAC2, CLN5, PLS1, TOMM22, DNM3, TMPO, IPO8, PLOD1, GGA3, RAB21,
MAIP1, SLC25A1, AUP1, EMD, BABAM2, PIGR, CSE1L, PTK2B, RAB6A, FKBP8, DHRS7, XPO7, L1CAM, SLC25A24, PIGS, DCTN2, CD276, TMED10, TRAP1, CAMK2D, ABCD1, MAD2L1, PCYOX1, ATP6V1B2, ATP2A1,
RPL8, ACTG2, PLS3, RPL26, RPS4X, GFPT2, SEL1L, ECE1, NSF, POLD1, IDH1, CUL4B, VARS1, PSMD7, RPL22, RPS6, STOM, XPO1, NUCLEOLIN, ATP5F1D, STOML2, HSPBP1, VIM, SERPINA1, PRKAG1,
BCAP31, CLTC, GUSB, MCM2, SURF4, IPO7, BAX, CSDE1, HSPA8, NDUFS7, TCP1, MOGS, CYFIP1, ACTN2, ERGIC3, TUBB3, IRAK1, KARS1, GID8, CLPP, RPL35, PSMC4, PPP2CB, RPL6, DNAJC7,
RPS28, CNOT10, ESYT2, ESYT1, CYB5R3, ADK, ELMO2, PLAA, NUP210, GAA, ATP1B3, RPL19, EFTUD2, GNA12, ELOB, DARS1, SSR3, GCN1, PPP1CB, ATAD3A, EEF1D, DNM2, RPL4, GMPS, UBA1,
SERPINH1, UQCRC1, PGRMC1, HNRNPH1, PIGT, EIF3F, SCYL1, NCKAP1L, PSMD3, SYNJ2BP, TSPEAR, DNAJC9, BAG6, RAB7A, YWHAE, TMEM109, ACTB, CYRIA, CNOT3, WDR77, NDUFA13, CLTA, PNKD, HSP90AB1, HEATR3,
TUBB1, NDUFS3, GNAI2, IKBKB, STIP1, NUP205, ATL3, UBC, GTF3C3, NIPSNAP1, UBE2C, NDUFB4, CCT7, SGSH, XPO4, PHB2, RNPEP, SCARB1, RPN2, XPO5, ZMPSTE24, ATP2B2, IKBKG, TARS1, LAMP1,
POFUT4, COLGALT1, PSMD2, BTD, BTN2A1, LMAN2, DHCR24, HYOU1, SLC3A2, IPO5, USP7, ATP1A1, NCSTN, COPG1, SYNGR1, CORO7, PDCD6IP, KPNA2, TUBB8, STUB1, EYS, SEC22B, COPE, ATP2A2, COXFA4,
ATP6AP1, TIMM23, EEF1G, IPO9, RPS6KA3, AGPAT5, ERLIN2, TNPO1, TIMM50, RPS6KA1, LANCL1, FASN, ATP4A, ACP2, RPL17, SLC16A1, KHSRP, TMEM205, DPYSL2, LRPPRC, ATP2B4, PSMD11, PODXL2, HNRNPD, RAB14,
PSAP, ARL8A, DNAJC6, GGA2, EIF2S1, TIMM10, RAB10, ADNP, SLC25A13, LRRC8C, NCEH1, APEH, AURKB, OPLAH, POLR2H, HSPA13, BAG2, WASHC5, COPG2, ATP5MG, COX17, CYFIP2, FBN1, LPCAT2, NCAPG,
GARS1, PAICS, HSPD1, GNAT3, STT3B, SLC25A11, VAT1, PSMC5, SCCPDH, PLXNB2, MLLT11, NOMO1, ATP2B3, ATP5F1A, SUMF1, DHCR7, ATP5F1B, DYNC1I2, CCDC47, PLA2G15, MAPK1, ITGA5, ITGAV, PSMC6, UBE3C,
YWHAB, PHGDH, DAD1, EXOC5, NEK9, TRIM28, APMAP, LYPLAL1, CPT2, LRP2, ABHD12, ATP5MF, AP2B1, CDIPT, SERPINB8, HNRNPR, RAD23A, MLF2, OTULINL, UQCRC2, ALAD, DNAJC11, PPP6C, RPS6KA2, SEC61A1,
GNS, SLC7A5, CCT2, LNPEP, ATP5PO, COPA, ATAD1, DNASE2, LETM1, SCO2, PABPC1, OGDHL, MAN2B1, SIAE, PRKCD, PARP1, SSR4, KIF5C, SLC25A4, ACTG1, CAND1, RFT1, RUVBL1, CCDC124, RPL3,
ACOX1, HSP90AA1, PPP2R5C, TXNDC15, PCBP1, CLPB, DLST, MARCKS, GIGYF1, NDUFAF4, PSMD1, SRPRB, CHCHD6, NAP1L1, TOMM70, TMEM33, RAB11A, AARS1, PSMD14, GNA13, NDUFS1, GTF3C5, MYO1F, DDOST, AP1G1,
ATP5MK, ARHGEF7, SLC25A18, PPA2, XPOT, SLC37A4, GRK2, IKBIP, ST13, BSG, ARCN1, COPB1, FBXO6, DOCK8, TTC1, SLC25A12, PSMD6, RPL27, MTA2, SUN2, LPCAT1, IMPDH2, GNAS, FOLR1, DHRS7B,
TFRC, CAP1, HNRNPM, COX5A, NRDC, CKAP4, MCM4, CHCHD3, TREML2, SQOR, PRR4, SLC1A5, CAT, RPLP0, PCBP2, PCNA, GRK3, CARD9, PSMD13, CHP1, PDHA1, XRCC6, FAM162A, YBX1, GNAO1,
DDB1, CCT6A, ILKAP, PRKDC, STAT3, VDAC1, GFPT1, STT3A, SKP1, TUBB2A, TNS2, LMAN1, HSP90B1, TPP1, TUBAL3, NONO, CTPS2, EEF1B2, PPP2R1B, AFG3L2, RPL12, DYNC1LI2, TMX1, ASAH1, DNAJA4,
RPS27, OLA1, MYC, PSMD12, SETD3, C3, JUN, TUBB6, ALDH2, TAF1, DNAJA2, FANCD2, P4HTM, ACTN1, DNAJA1, CTPS1, TXN, CARS1, SH3BP1, YWHAZ, DNM1, GNAL, BZW2, SERBP1, CYRIB,
NDUFAF3, TARS2, EPRS1, ACLY, SDF4, CPT1A, SNRPF, HPDL, CYB5B, SFXN3, SRPRA, GALK1, IMMT, REN, MYH9, OLR1, HAT1, ALDH1L2, PDIA6, CTSD, HSD17B12, FDFT1, CPSF6, KIF5B, CRTAP,
PPP1CA, ASPH

Link: http://www.ncbi.nlm.nih.gov/gene/4074
